abnormal dorsal interneuron morphology
Mus musculus, Mouse Genome Informatics, Mammalian Phenotype annotations of single-gene genotypes

any structural anomaly spinal cord interneurons that arise from the dorsal pool of progenitor cells and are associated primarily with sensory processing

Identifier: MP:0021091
Synonyms: abnormal dI morphology
Parent terms: is a abnormal spinal cord interneuron morphology
Child terms with annotated genes: abnormal dorsal interneuron 1 morphology (1); abnormal dorsal interneuron 2 morphology (3); abnormal dorsal interneuron 3 morphology (3); abnormal dorsal interneuron 4 morphology (3); abnormal dorsal interneuron 5 morphology (3); abnormal dorsal interneuron 6 morphology (1); abnormal late-born dorsal interneuron morphology (1)

Genes whose perturbation gives this phenotype (2):
- Ascl1 (achaete-scute family bHLH transcription factor 1): Ascl1<tm1And>/Ascl1<tm1And> PMID:15901662
- Neurog2 (neurogenin 2): Neurog2<tm1Fgu>/Neurog2<tm1Fgu> PMID:15901662

Further genes annotated to more specific terms (3):
Gdf7, Lbx1, Tlx3
